Organism: Drosophila melanogaster
Source: Alliance of Genome Resources disease annotations
Evidence codes: IEA electronic annotation

Associated genes (1):
- Rx (Retinal Homeobox): implicated via orthology, IEA based on RAX2 (Hsa)

Disease: age related macular degeneration 6
An age related macular degeneration conferred by heterozygous mutation in the RAXL1 gene on chromosome 19p13.
Identifier: DOID:0110018
Synonyms: ARMD6
Parent terms: is a age related macular degeneration
